# protein localization to basolateral plasma membrane

Organism: Homo sapiens
Source: Gene Ontology annotations
Aspect: biological process
Evidence codes: ISS sequence or structural similarity

Any process in which a protein is transported to, or maintained in, basolateral regions of the plasma membrane.

Genes annotated directly (3):
- AP4M1 (adaptor related protein complex 4 subunit mu 1): involved in, ISS
- CAV1 (caveolin 1): involved in, ISS
- RAB10 (RAB10, member RAS oncogene family): involved in, ISS

Identifier: GO:1903361
Synonyms: basolateral protein localization; protein localisation in basolateral plasma membrane; protein localisation to basolateral plasma membrane; protein localization in basolateral plasma membrane
Parent terms: is a protein localization to membrane; is a protein localization to cell periphery
